Organism: Homo sapiens
Source: Enrichr library DisGeNET
Set type: genes associated with a disease
Resource: https://www.disgenet.org

Genes (31):
RUMY1 FN1 AHSA1 CCN2 GRAP2 POLE3 VEGFA PGR-AS1 MAPK14 RUMY2 AGTR1 ATM NR2C2 MIR21 MAPK1 MIR30A AIMP2 CCL18 PTN SLC33A1 LEP MAP3K7 LOX MAPK3 SNAI1
TGFB1 AQP3 RNF19A CRK POLDIP2 GFER

Gene list: Peritoneal Fibrosis
